microRNA set: ABC-type fatty-acyl-CoA transporter activity (GO:0015607)
Species: Homo sapiens
Database: miEAA, GO Annotations indirect mature

microRNAs (4):
- hsa-miR-23a-3p
- hsa-miR-26b-5p
- hsa-miR-615-3p
- hsa-miR-96-5p
